Fibroblasts (Lung), Immune_plus
Homo sapiens, ScType database

Tissue: Immune_plus

Expressed markers (8):
COL3A1, COL5A2, DPT, FN1, GSN, LRP1, PDGFRA, TCF21
